Organism: Homo sapiens
Source: Probes & Drugs

Targets (5):
- KDM4E (lysine demethylase 4E): biochemical pActivity 4.4
- HTT (huntingtin): biochemical pActivity 6.0
- LMNA (lamin A/C): biochemical pActivity 4.8
- AMPC: biochemical pActivity 5.15
- ALDH1A1 (aldehyde dehydrogenase 1 family member A1): biochemical pActivity 4.55

Compound: WAY-389270
